Organism: Macaca mulatta
Source: Gene Ontology annotations
Aspect: biological process
Evidence codes: IBA biological aspect of ancestor; IEA electronic annotation; ISS sequence or structural similarity

Genes annotated directly (3):
- STAT1 (signal transducer and activator of transcription 1): involved in, IEA; ISS
- SULF1 (sulfatase 1): involved in, ISS; IEA
- THBS1 (thrombospondin 1): involved in, IBA; IEA

Genes annotated directly: involved in, IEA (16):
- ACVRL1 (activin A receptor like type 1)
- AIMP1 (aminoacyl tRNA synthetase complex interacting multifunctional protein 1)
- ALOX5 (arachidonate 5-lipoxygenase)
- APOE (apolipoprotein E)
- APOH (apolipoprotein H)
- ATOH8 (atonal bHLH transcription factor 8)
- ATP5F1A (ATP synthase F1 subunit alpha)
- ATP5IF1 (ATP synthase inhibitory factor subunit 1)
- GDF2 (growth differentiation factor 2)
- KRIT1 (KRIT1 ankyrin repeat containing)
- PTPRM (protein tyrosine phosphatase receptor type M)
- RGCC (regulator of cell cycle)
- SPARC (secreted protein acidic and cysteine rich)
- SYNJ2BP (synaptojanin 2 binding protein)
- TNF (tumor necrosis factor)
- VASH1 (vasohibin 1)

Genes annotated directly: involved in, IBA (4):
- CAV1 (caveolin 1)
- TNMD (tenomodulin)
- CAV2 (caveolin 2)
- CNMD (chondromodulin)

Further genes annotated to more specific terms (6):
- DLL4 (delta like canonical Notch ligand 4)
- FLT1 (fms related receptor tyrosine kinase 1)
- MEF2C (myocyte enhancer factor 2C)
- MMRN2 (multimerin 2)
- NGFR (nerve growth factor receptor)
- PDCD10 (programmed cell death 10)

GO term: negative regulation of endothelial cell proliferation
Any process that stops, prevents, or reduces the rate or extent of endothelial cell proliferation.
Identifier: GO:0001937
Synonyms: down regulation of endothelial cell proliferation; down-regulation of endothelial cell proliferation; downregulation of endothelial cell proliferation
Parent terms: is a regulation of endothelial cell proliferation; is a negative regulation of epithelial cell proliferation
Regulates: negatively regulates endothelial cell proliferation
Child terms with annotated genes: negative regulation of blood vessel endothelial cell proliferation involved in sprouting angiogenesis (5); negative regulation of vascular endothelial cell proliferation (2)
